layer 2 of OCx
Mus musculus, Enrichr library Allen Brain Atlas

Set type: genes expressed above or below the brain average in a brain structure
Resource: http://www.brain-map.org/

Up-regulated or higher (301):
A2ml1 Abcb6 Abhd14a Abl1 Ablim3 Acap1 Acsm3 Adpgk Adrb1 Agmat Alkbh7 Ang Arhgap32 Arl4d Arpp19 Arpp21 Asf1a Asgr2 Atoh8 Baz1a Bcor Bet1l Birc7 Blvrb Bmpr1b
Btg4 C11ORF54 C17ORF50 C17ORF53 C17ORF58 C17ORF59 C17ORF96 C2ORF70 C3ORF70 Ca4 Ca5a Ca5b Cables1 Cacng3 Calhm6 Camp Casp8 Cav2 Ccbe1 Ccn1 Ccnt1 Cd3g Cd7 Cdh12 Cdh19
Cdkn1a Cebpe Chchd5 Cldn23 CLEC18B Clec4f Clock Coch Cox18 Cry2 Crybb1 CTRB2 Cuedc1 Cux2 CXORF56 Cyp39a1 Dach2 Dact2 Dclk1 Dctn6 Ddx19a Dhh Hrh2 Dio2 Dlgap1
Dnajb13 Dnase1l1 Dtwd1 Dusp14 Dusp18 Dusp6 Edn2 Egln1 Egr1 Egr2 Egr3 Elovl2 Enc1 Epha4 Eps8l3 Esyt3 Exosc10 Fadd Fam131a Fbxo41 Fibin Fos Fosb Frmd6 Fst
Fxyd4 Galnt7 Gca Gdf7 Gins2 Gipc1 Glcci1 Glt8d2 Gpam Gpr33 Gsc2 Gtf2h4 Gucy1a1 Haus7 Hcfc2 Hdac7 Hdx Heatr5a HIST2H2BF Hkdc1 Hoxa3 Hoxc12 Hoxd12 Hpgds Hrh1
Icam2 Ier5 Ifitm5 Igfbp6 Igfn1 Igsf9 Il17ra Ing2 Insm2 Irs2 Itga4 Jsrp1 Kcnb1 Kcnh5 Kcnq5 KIAA1107 KIAA1244 KIAA1462 Kif2c Klf15 Klhdc1 L3mbtl4 Lamc2 Ldaf1 Lin7a
Lingo2 Lipc Lipg Lmtk2 Lrrk1 Lsm6 Ltb Ltk Mad2l2 Mageh1 Man1a2 Gck Mapk4 Mat2b Mef2c Mei4 Mertk Minpp1 Mphosph6 Mrpl55 Mst1r Mtbp Naif1 Ncapg Ndufaf3
Nectin3 Neil3 Nemp1 Nfix Nherf4 Nlk Nlrp2 Nmd3 Noc4l Nop2 Npnt Nptx2 Nr3c1 Nr4a1 Tec Nr4a3 Oplah Or1b1 Or6a2 Or6f1 Ovch2 Pak5 Pak6 Pcdhb4 Pcsk1 Pde8b
Pdk1 Pdp1 Pdzrn3 Per1 Pigc Pigh Pim3 Pitx3 Pknox2 Pla2g2e Pla2g4b Plekha4 Ccn3 Poli Popdc2 Ppat Ppid Ppp1r14d Prag1 Prex1 Prnd Prrg3 Psmg3 Ptgs2 Rars2
Rfc5 Rfx4 Rgmb Rgs4 Rnaseh1 Rnf144a Rorb Rpp25 Rptn Rragd S1pr4 Satb2 Sema3g Serpinc1 Sesn2 Sil1 Slamf6 Slc14a2 Slc27a5 Slc36a2 Slc39a8 Slc4a11 Slc9a5 Slc9a9 Smarca4
Smtnl1 Snap29 Sox18 Spag5 Stard3 Stard8 Stx1a Susd4 Tab3 Tbc1d30 Tdg Tes Tg Tgfbr1 Tgm4 Thnsl2 Thrb Tiparp Tmbim4 Tmem132d Tmem198 Tmem45b Tmem86a Tmod4 Tnfrsf11a
Tnfrsf13b Tnfrsf19 Tnnc1 Tnrc18 Toe1 Trib1 Tsga10ip Ube2t Ubtd2 Unc13c Wdr83 Wnt10a Wnt9a Zbed3 Zbtb16 Zbtb45 Zdhhc16 Zdhhc8 Zfp281 Zfp37 Zfp771 ZNF175 ZNF282 ZNF334 Znrf4

Down-regulated or lower (300):
Anln, Abca2, Rhobtb3, Rfxank, Gprc5b, Gsn, Ethe1, Fbxo44, Prr18, Ssr1, Dennd1b, Alg2, Utp6, Sez6l2, Mylk, Eef2, Echs1, Col11a1, Kctd9, Vat1, Fnbp1, Idnk, Arhgef10, Iscu, Calb2,
Tmem163, Etnk1, Mtss2, Ampd3, Slc25a17, Usp54, Capza1, Inpp4b, Hdac3, Cab39l, Lrsam1, Sema6a, Ecsit, Gng11, Pld2, Rusc1, Dpp6, Npr2, Ndrg1, Selenop, Uso1, Psat1, Dgcr2, Ndufaf1, Ttyh2,
Dpysl3, Osbpl9, Fdps, Nbas, Mog, Mpnd, Tspan2, Slco3a1, Cisd2, Akap8, Dbi, Gpr137, Cdk18, Sat1, Use1, Tgds, Ddr1, Ehd4, Inpp5f, Cacna2d2, Rit1, Carmil3, Ldhd, Rhog, Cd99l2,
Bcat1, Rpl4, Gtf2ird1, Pnpo, Zfp276, Ints1, Rcn2, Slc38a1, Pcmtd1, MZT2A, Maged2, Fam120b, Slc8a3, Sema6d, Gjc3, Kidins220, Tbc1d9b, Gjb1, Uqcrc2, Adcy5, Olig1, Spag1, Gatm, Necab2, Rc3h1,
Atp1a4, Daam1, Gabarap, Top1mt, C14ORF166, Gtf2i, Tubb4a, Mrps5, Naca, Nde1, Iqsec3, Plekhg3, Sfrp2, Rbm4, Ndufa6, Pcyt2, Rassf2, Arhgap36, Zfp219, Aldoc, Crat, Tars2, Klhl24, Pik3r4, Fis1,
Itpk1, Carhsp1, Slc25a5, Qdpr, Nts, Aspa, Nit2, Zbtb20, Flt1, Tnni1, Rps28, Adcyap1r1, Ret, Rftn1, Rpl18a, Ache, Gltp, Sms, Wscd1, Arpc2, Pip4p1, Slbp, Cntn2, Txndc5, Sanbr,
Ube3a, Trpm2, Mmachc, Acsl6, Caskin2, Evi2a, Pde9a, CYP2J2, Ca2, Tmem63a, Sf3a1, Tspan4, Igdcc4, Dennd5a, Nrsn2, Tspyl4, Dlk1, Gpr37, Ppcdc, Pacs2, Bbs7, S100b, Fa2h, Asl, Rtkn,
Slc5a3, Col16a1, Ech1, Plekhh1, Tmem35a, Arl2, Sars1, SERPINB1, Noc3l, Ano4, Sar1b, Scarb2, Dnajc15, Dscam, Mrps22, Slc1a1, Gtf2h2, Lgals8, Bcan, Mbp, Bsg, Arrdc3, C14ORF37, Gtf3c6, Mrm2,
Elp3, Angel2, Cldn11, Anapc2, Prune2, Espl1, Mag, Slc6a11, Polr3e, Nfasc, Mobp, Pnpla2, Abcc2, Qki, Csrp1, Cmtm5, Npc1, Ubr4, Pnpla6, Abhd4, Trabd, Tbkbp1, St8sia1, Hspa4l, Fah,
Gfra1, Tnfrsf21, Ncam1, Higd1b, Csf1, S100a16, Get1, Comtd1, Pak2, Septin4, Ngdn, Slc6a9, Ece2, Limk2, Tkt, Rasgrf1, Scand1, Ghitm, Ccna2, Alms1, Rnf13, Pik3r3, Ephb1, Tcta, Vdac3,
Pik3c2b, Cdh5, Cd81, Mvk, Disp2, Daam2, Tppp3, Vcp, Ndufb8, Hmga1, Rasgrp3, Pgm1, Fgfr1, Metap1d, Ift52, S100pbp, Jun, Bex3, Tmem186, Fzd8, Atp5pb, Cyp51, Atp1a2, Ntf5, Bpnt2,
Apoe, Caprin1, Sema5a, Ndufs3, Abhd3, Gnl3l, Tbxas1, Cryab, Lsamp, Pofut2, Retreg1, Frmd4b, Chst2, Slc33a1, Hsdl1, Rfk, Plp1, Glo1, Map2k6, Pdk3, Me1, Endod1, P4ha2, Atp1b3, Tmpo
